Organism: Homo sapiens
Source: miEAA, NPInter precursor

microRNAs (4):
hsa-mir-122 hsa-mir-32 hsa-mir-6807 hsa-mir-98

microRNA set: RABGGTB
